regulation of pyruvate decarboxylation to acetyl-CoA
Mus musculus, Gene Ontology annotations

Any process that modulates the frequency, rate or extent of the chemical reactions and pathways resulting in the formation of acetyl-CoA from pyruvate. In most organisms, this pathway links glycolysis to the TCA cycle, by a series of three reactions carried out by a multisubunit complex called the 'pyruvate dehydrogenase complex', even though pyruvate dehydrogenase activity describes only one of those reactions.

Identifier: GO:0010510
Synonyms: regulation of acetyl-CoA biosynthetic process from pyruvate
Parent terms: is a regulation of acyl-CoA biosynthetic process
Regulates: regulates pyruvate decarboxylation to acetyl-CoA
Child terms with annotated genes: positive regulation of pyruvate decarboxylation to acetyl-CoA (2); negative regulation of pyruvate decarboxylation to acetyl-CoA (2)
Aspect: biological process
Evidence codes: IBA biological aspect of ancestor; IEA electronic annotation; IMP mutant phenotype; ISO sequence orthology; ISS sequence or structural similarity; TAS traceable author statement

Genes annotated directly (7):
- Tpk1 (thiamine pyrophosphokinase): involved in, IEA; ISO
- Pdk2 (pyruvate dehydrogenase kinase, isoenzyme 2): involved in, IMP PMID:22360721; IBA; IEA
- Bckdk (branched chain ketoacid dehydrogenase kinase): involved in, IBA
- Pdk1 (pyruvate dehydrogenase kinase, isoenzyme 1): involved in, IMP PMID:22195962; IBA; IEA
- Pdk3 (pyruvate dehydrogenase kinase, isoenzyme 3): involved in, ISS; IBA; IEA; ISO
- Pdk4 (pyruvate dehydrogenase kinase, isoenzyme 4): acts upstream of or within, TAS PMID:10548532 | involved in, IMP PMID:16606348; IBA; IEA; ISO
- Pdp1 (pyruvate dehydrogenase phosphatase catalytic subunit 1): involved in, ISO

Further genes annotated to more specific terms (3):
- Pdpr (pyruvate dehydrogenase phosphatase regulatory subunit)
- Pgk1 (phosphoglycerate kinase 1)
- Sirt4 (sirtuin 4)
